negative regulation of chemokine-mediated signaling pathway (GO:0070100)
Homo sapiens, miEAA, GO Annotations indirect mature

microRNAs (126):
hsa-miR-1185-2-3p hsa-miR-122b-5p hsa-miR-1236-3p hsa-miR-1237-3p hsa-miR-124-3p hsa-miR-1245a hsa-miR-1248 hsa-miR-1287-5p hsa-miR-1289 hsa-miR-129-5p hsa-miR-1343-3p hsa-miR-142-5p hsa-miR-146a-5p hsa-miR-186-5p hsa-miR-192-5p hsa-miR-204-5p hsa-miR-208a-5p hsa-miR-208b-5p hsa-miR-211-5p hsa-miR-214-3p hsa-miR-215-5p hsa-miR-217-5p hsa-miR-218-2-3p hsa-miR-218-5p hsa-miR-219a-5p
hsa-miR-24-3p hsa-miR-2467-3p hsa-miR-25-3p hsa-miR-26b-5p hsa-miR-299-5p hsa-miR-29a-3p hsa-miR-3074-5p hsa-miR-30b-5p hsa-miR-3128 hsa-miR-3135b hsa-miR-3140-3p hsa-miR-3158-5p hsa-miR-3159 hsa-miR-32-5p hsa-miR-330-3p hsa-miR-335-5p hsa-miR-3606-5p hsa-miR-3619-5p hsa-miR-363-3p hsa-miR-3667-3p hsa-miR-367-3p hsa-miR-3678-3p hsa-miR-3690 hsa-miR-377-3p hsa-miR-380-5p
hsa-miR-3940-3p hsa-miR-423-3p hsa-miR-4254 hsa-miR-4291 hsa-miR-4327 hsa-miR-4418 hsa-miR-4433b-3p hsa-miR-4445-5p hsa-miR-4511 hsa-miR-452-3p hsa-miR-4643 hsa-miR-4713-5p hsa-miR-4728-5p hsa-miR-4755-5p hsa-miR-4778-3p hsa-miR-4782-3p hsa-miR-4793-3p hsa-miR-5006-3p hsa-miR-500a-3p hsa-miR-508-3p hsa-miR-508-5p hsa-miR-5088-3p hsa-miR-509-3-5p hsa-miR-509-5p hsa-miR-520d-5p
hsa-miR-524-5p hsa-miR-548aa hsa-miR-548ap-3p hsa-miR-548as-3p hsa-miR-548at-3p hsa-miR-548at-5p hsa-miR-548ay-3p hsa-miR-548t-3p hsa-miR-5584-3p hsa-miR-5590-3p hsa-miR-561-3p hsa-miR-563 hsa-miR-5691 hsa-miR-576-3p hsa-miR-6077 hsa-miR-6165 hsa-miR-623 hsa-miR-629-3p hsa-miR-636 hsa-miR-646 hsa-miR-6512-3p hsa-miR-6720-5p hsa-miR-6734-3p hsa-miR-6766-3p hsa-miR-6783-3p
hsa-miR-6795-3p hsa-miR-6805-3p hsa-miR-6826-3p hsa-miR-6832-3p hsa-miR-6835-3p hsa-miR-6849-3p hsa-miR-6867-3p hsa-miR-6868-3p hsa-miR-6875-3p hsa-miR-6885-3p hsa-miR-6887-3p hsa-miR-7-5p hsa-miR-7152-5p hsa-miR-761 hsa-miR-766-3p hsa-miR-767-5p hsa-miR-7703 hsa-miR-8062 hsa-miR-8079 hsa-miR-8485 hsa-miR-876-3p hsa-miR-877-3p hsa-miR-921 hsa-miR-922 hsa-miR-92a-3p
hsa-miR-92b-3p
